# centromeric DNA binding

Organism: Aspergillus nidulans FGSC A4
Source: Gene Ontology annotations
Aspect: molecular function
Evidence codes: IBA biological aspect of ancestor; IEA electronic annotation

Binding to a centromere, a region of chromosome where the spindle fibers attach during mitosis and meiosis.

Genes annotated directly (2):
- ANIA_05115 (Cupin domain protein): enables, IBA; IEA
- ANIA_04365 (putative DNA mismatch repair protein (Mlh3)): enables, IBA

Identifier: GO:0019237
Synonyms: centromere binding
Parent terms: is a sequence-specific double-stranded DNA binding
